# atrial heart septal defect 2

Organism: Xenopus laevis
Source: Alliance of Genome Resources disease annotations
Evidence codes: IEA electronic annotation

An atrial heart septal defect type 2 that has material basis in heterozygous mutation in the GATA4 gene on chromosome 8p23.

Associated genes (2):
- gata4.L (GATA binding protein 4 L homeolog): implicated via orthology, IEA based on GATA4 (Hsa)
- gata4.S (GATA binding protein 4 S homeolog): implicated via orthology, IEA based on GATA4 (Hsa)

Identifier: DOID:0110107
Synonyms: ASD2; Atrial Septal Defect 2
Parent terms: is a autosomal dominant disease; is a atrial heart septal defect
